Set: PMC5819904 F1
Species: Homo sapiens
Database: Enrichr library PFOCR Pathways 2023
Study: PMC5819904
Set type: genes read from a pathway figure of a published paper
Resource: https://pfocr.wikipathways.org/

Genes (9):
- TEAD3 (TEA domain transcription factor 3)
- TEAD2 (TEA domain transcription factor 2)
- LATS1 (large tumor suppressor kinase 1)
- TEAD4 (TEA domain transcription factor 4)
- TAFAZZIN (tafazzin, phospholipid-lysophospholipid transacylase)
- TEAD1 (TEA domain transcription factor 1)
- MST1 (macrophage stimulating 1)
- LATS2 (large tumor suppressor kinase 2)
- LPA (lipoprotein(a))
